Gene class: Cell line expression cluster 54: Non-specific - Transcription
Species: Homo sapiens
Database: Human Protein Atlas

Genes (224):
ABTB2, ACTMAP, ALG1, ANTKMT, ARL6IP1, ARVCF, ATP6V0C, AXIN1, BCKDK, BCL7C, BFAR, BOLA2, CAPN15, CBX5, CCDC78, CCNF, CD2BP2, CDIPT, CHTF18, COG7, COL9A1, COQ7, CRAMP1, CREBBP, DCTN5,
DCTPP1, DEXI, DLGAP2, DNAJA3, E4F1, EARS2, EBF2, ECI1, EEF2KMT, EIF3C, ELOB, EME2, ENSG00000259784, ENSG00000260342, ENSG00000290183, ERCC4, ERI2, ETV4, FAHD1, FAM110D, FAM234A, FBRS, FBXL19, FLT4, FLYWCH1,
FLYWCH2, FOXN3, GDE1, GFER, GLI3, GLYR1, GNPTG, GPR3, GSE1, GSPT1, GTF3C1, HAGH, HAGHL, HAPSTR1, HCFC1, HCFC1R1, HCRTR1, HDAC10, HIRIP3, HMOX2, INO80E, JMJD8, JPT2, KAT8, KCTD13,
KCTD5, KDM8, KIF22, KNOP1, KRABD5, LCMT1, LHX2, LIM2, LOC112694756, LYRM1, MAMLD1, MAPK3, MAPK8IP3, MAZ, MCC, MCRIP2, METTL22, METTL26, MGRN1, MLST8, MPG, MRPL28, MRPS34, NAA60, NDUFAB1,
NDUFB10, NFATC2IP, NFILZ, NHSL1, NME3, NMRAL1, NPIPA5, NPIPA9, NPIPB2, NPRL3, NPTX2, NTAN1, NUBP1, NUBP2, NUDT16L1, OR2D2, OR2T34, OR2T5, ORAI3, PAGR1, PAM16, PANO1, PAQR4, PDPK1, PDXDC1,
PER2, PGAP6, PGP, PHKG2, PKMYT1, PMM2, POLE, POLR3E, POLR3K, PPP1R10, PPP4C, PRR14, RAB11FIP3, RAB40C, RBBP6, RHOT2, RNF40, RNPS1, RPUSD1, RSL1D1, RUSF1, SCNN1B, SETD1A, SGF29, SH2B1,
SHC3, SHC4, SHISA3, SLC24A4, SLC25A22, SLX1A, SLX1B, SMG1, SNRNP25, SPACA5, SPACA5B, SPNS1, SPRED3, SPSB3, SRCAP, SRRM2, STUB1, STX4, TACR3, TAOK2, TARS3, TBC1D10B, TBL3, TECTA, TELO2,
TFAP4, THOC6, THUMPD1, TMEM132C, TMEM132E, TMEM143, TMEM186, TMEM219, TNRC6A, TRAF7, TRAP1, TSC2, TSR3, TUFM, UBALD1, UBE2I, UBFD1, UBN1, UNKL, UQCC4, USP17L11, USP17L20, USP7, UST, VPS35L,
WDR24, WDR90, WNK3, XCL2, XPO6, ZNF174, ZNF182, ZNF200, ZNF205, ZNF213, ZNF263, ZNF48, ZNF500, ZNF597, ZNF598, ZNF629, ZNF646, ZNF688, ZNF689, ZNF747, ZNF764, ZNF768, ZNF785, ZSCAN32
